Organism: Homo sapiens
Source: Enrichr library DSigDB
Set type: genes related to a drug: targets, kinase assay hits, perturbation signatures and literature links
Resource: http://tanlab.ucdenver.edu/DSigDB/DSigDBv1.0/

Genes (13):
- ANGPT1 (angiopoietin 1)
- APOBEC3A (apolipoprotein B mRNA editing enzyme catalytic subunit 3A)
- CHRM1 (cholinergic receptor muscarinic 1)
- CHRM5 (cholinergic receptor muscarinic 5)
- CNMD (chondromodulin)
- CXCL9 (C-X-C motif chemokine ligand 9)
- ENPP2 (ectonucleotide pyrophosphatase/phosphodiesterase 2)
- HGF (hepatocyte growth factor)
- KDM4A (lysine demethylase 4A)
- LEP (leptin)
- MMP9 (matrix metallopeptidase 9)
- NOS3 (nitric oxide synthase 3)
- PLG (plasminogen)

Set: roxarsone CTD 00006708
